Organism: Candida albicans SC5314
Source: Gene Ontology annotations
Aspect: molecular function
Evidence codes: IBA biological aspect of ancestor; IMP mutant phenotype; ISS sequence or structural similarity

Genes annotated directly (2):
- ERG25: enables, ISS PMID:10543744; IBA
- ERG251 (Erg251p): enables, IMP PMID:36475771; IBA

GO term: C-4 methylsterol oxidase activity
Catalysis of the reaction: 4,4-dimethyl-5alpha-cholest-7-en-3beta-ol + 6 Fe(II)-[cytochrome b5] + 5 H+ + 3 O2 = 4alpha-carboxy-4beta-methyl-5alpha-cholest-7-ene-3beta-ol + 6 Fe(III)-[cytochrome b5] + 4 H2O.
Identifier: GO:0000254
Synonyms: 4-methylsterol oxidase activity
Parent terms: is a oxidoreductase activity, acting on paired donors, with incorporation or reduction of molecular oxygen, another compound as one donor, and incorporation of one atom of oxygen
